Organism: Homo sapiens
Source: Harmonizome dataset GO Biological Process Annotations
Set type: biological process
Association: gene-biological process associations from curated gene annotations
Measurement: association by literature curation

Genes (299):
C5AR1, MYO10, KL, CD38, MAP2K7, PTEN, MYH2, PIK3CA, MOV10, THEMIS2, PDE4B, PRKCD, UBA52, VAV2, HLA-DPA1, TRIB3, MAP2K1, HRAS, TEC, VAV1, SRC, CD3E, GPLD1, BCAR1, KLB,
ELMO1, CR2, MAP2K2, LAT, NR4A1, BTN3A1, LIMK1, ERBB2, THEMIS, BTC, ITPR1, PPP3CB, PDGFB, KIT, GATA3, SHC1, HSP90AA1, SYK, RICTOR, FOXO3, TSC2, NFKBIA, BMX, WIPF1, FCER1A,
HLA-DQA2, PHLPP1, PPP3R1, CD3D, PAK1, KIR2DL1, CDC42, MAPK9, VAV3, TRAT1, MAPK10, CD79B, FCGR3A, ARPC1A, TNRC6A, UBB, MAPK8, MAP2K4, THY1, CFL1, FGF18, AGO3, FOS, C3AR1, FCGR1A,
FOXO4, RAC1, PRKD2, SH2B2, PIGR, NCKAP1L, FGF17, LAX1, MALT1, CREB1, CD80, CD40, FGFR3, RFTN1, MICB, FGF4, BRK1, ARPC2, RPS6KB2, HLA-G, HLA-DRB3, FGFR4, BCL10, IRS2, PAK2,
YWHAB, LCP2, GSK3B, PAK3, PDGFRB, ACTB, HSP90AB1, IKBKG, PRKCQ, THEM4, ELMO2, RIPK2, BLK, FOXP3, STOML2, ITK, PLPP4, BTK, SOS1, PLCG1, CASP9, CD24, WIPF2, CDKN1B, PIK3R1,
BAX, PTPN11, IRS1, FGF16, ERBB3, EGFR, CARMIL2, PDGFRA, FGF3, YES1, PLD2, FFAR2, ITPR2, HLA-DQB2, WASF2, KLHL6, TXK, PLCG2, GSK3A, PDGFA, RBCK1, PDPK1, GRAP2, ENAH, NRG4,
FCN1, MAP3K7, FCGRT, STK11, GRB2, JUN, FGF9, RNF31, FGF20, PSEN2, ARPC5, NCK1, CR1, FGF8, ACTR3, CD247, PIK3R2, LIME1, PIK3CD, FCGR1BP, HLA-DRB4, ZAP70, ABI1, NRG1, TAB3,
FYB1, CSK, CD4, NFATC1, PTPRC, PLEKHA1, FGF19, MS4A2, MTOR, GAB2, AGO2, RASGRP1, CDK1, MYO1G, FGFR1, CD3G, BTLA, UBC, NRG2, FGF6, TLR2, DOCK1, NFKB1, NFATC3, NFATC2,
AGO4, BCL2, TNRC6B, AKT1S1, ITPR3, EREG, CACNB4, HLA-DRB5, PTPN6, INPP5D, CD79A, PRKCE, CYFIP2, ACTG1, FGF23, CD28, PPP3CA, PSEN1, FGR, PTK2, NCKAP1, TNFRSF21, SKAP1, WAS, KRAS,
CARD11, WIPF3, FGF2, MAPKAP1, CDKN1A, BAD, TRAF6, VASP, FGF22, FRS2, FGF10, MEF2C, MYO1C, MDM2, HCK, FCER1G, NCKIPSD, TAB1, HLA-DPB1, FOXO1, HLA-DQB1, HBEGF, PLA2G6, EGF, FGF1,
BAIAP2, ABL1, KITLG, TNRC6C, MLST8, TAB2, FYN, MAPK1, FGFR2, CACNB3, CD19, LYN, CD86, CRK, SLA2, AGO1, LCK, NFAM1, UBE2N, FGF7, PDE4D, CHUK, RAF1, GAB1, LILRB1,
PHLPP2, PRKCB, MAPK3, HLA-DRA, HLA-DRB1, IKBKB, FCGR2A, RPS27A, PIK3CB, PAG1, MAP3K1, ARPC3, ERBB4, SPG21, MNDA, LAT2, ACTR2, WASL, CTLA4, NRAS, AKT1, FGF5, FER, RELA

Gene list: immune response-regulating cell surface receptor signaling pathway
A series of molecular signals initiated by the binding of an extracellular ligand to a receptor on the surface of the target cell capable of activating, perpetuating, or inhibiting an immune response. (Gene Ontology, GO_0002768)
Link: http://amigo.geneontology.org/amigo/term/GO:0002768
